Organism: Homo sapiens
Source: LncTarD

Positively regulated targets (1):
- GFRA1 (GDNF family receptor alpha 1): Triple-receptor negative breast cancer, ceRNA(miR-34a), apoptosis process(-); PMID 29037220

Regulator (lncRNA or gene): circGFRA1
